microRNA set: RP1-68D18.2
Species: Homo sapiens
Database: miEAA, NPInter mature

microRNAs (1):
- hsa-miR-106a-3p
